ATC Code C01B
Homo sapiens, Enrichr library MAGMA Drugs and Diseases

Set type: genes mapped to variants associated with a trait
Resource: https://github.com/nybell/drugsets/tree/main/DATA/GENESETS

Genes (24):
- ABCB1 (ATP binding cassette subfamily B member 1)
- ADRA1A (adrenoceptor alpha 1A)
- ADRB1 (adrenoceptor beta 1)
- CACNA1H (calcium voltage-gated channel subunit alpha1 H)
- CACNA2D2 (calcium voltage-gated channel auxiliary subunit alpha2delta 2)
- CALCA (calcitonin related polypeptide alpha)
- CBX1 (chromobox 1)
- CYP1A2 (cytochrome P450 family 1 subfamily A member 2)
- CYP2C19 (cytochrome P450 family 2 subfamily C member 19)
- CYP2C9 (cytochrome P450 family 2 subfamily C member 9)
- CYP2D6 (cytochrome P450 family 2 subfamily D member 6 (gene/pseudogene))
- CYP2J2 (cytochrome P450 family 2 subfamily J member 2)
- CYP3A4 (cytochrome P450 family 3 subfamily A member 4)
- CYP3A5 (cytochrome P450 family 3 subfamily A member 5)
- GMNN (geminin DNA replication inhibitor)
- KCNA7 (potassium voltage-gated channel subfamily A member 7)
- KCNE1 (potassium voltage-gated channel subfamily E regulatory subunit 1)
- KCNH2 (potassium voltage-gated channel subfamily H member 2)
- MTOR (mechanistic target of rapamycin kinase)
- NOS1AP (nitric oxide synthase 1 adaptor protein)
- SCN5A (sodium voltage-gated channel alpha subunit 5)
- SFTPA1 (surfactant protein A1)
- SQLE (squalene epoxidase)
- TG (thyroglobulin)
